positive regulation of pinocytosis
Bos taurus, Gene Ontology annotations

Any process that activates, maintains or increases the rate of pinocytosis. Pinocytosis is the process in which cells take in liquid material from their external environment; literally 'cell drinking'. Liquid is enclosed in vesicles, formed by invagination of the plasma membrane. These vesicles then move into the cell and pass their contents to endosomes.

Identifier: GO:0048549
Synonyms: up regulation of pinocytosis; up-regulation of pinocytosis; upregulation of pinocytosis
Parent terms: is a positive regulation of endocytosis; is a regulation of pinocytosis
Regulates: positively regulates pinocytosis
Child terms with annotated genes: positive regulation of macropinocytosis (1)
Aspect: biological process
Evidence codes: IEA electronic annotation; ISS sequence or structural similarity

Genes annotated directly (3):
- CDC42 (cell division cycle 42): involved in, ISS
- CLN3 (CLN3 lysosomal/endosomal transmembrane protein, battenin): involved in, IEA
- PPT1 (palmitoyl-protein thioesterase 1): involved in, IEA; ISS; ISS PMID:8895569

Further genes annotated to more specific terms (1):
APPL2
